# vulA(WBbt:0006762)

Organism: Caenorhabditis elegans
Source: WormEnrichr library Anatomic Associations WormBase 2018
Set type: genes associated with an anatomical structure

Genes (56):
aff-1, alx-1, baz-2, cdf-1, cdh-3, cht-3, csk-1, dab-1, daf-12, dpy-31, dre-1, eff-1, egl-17, egl-18, eor-1, eor-2, evl-20, F44B9.5, gpb-1, grl-10, grl-25, grl-4, hda-1, ins-4, ins-7,
itr-1, let-413, let-60, lin-11, lin-25, lin-36, mab-20, mig-2, mrp-1, nas-37, nck-1, nhr-67, nid-1, par-3, plx-1, pop-1, rabi-1, rcan-1, rfl-1, sax-7, sca-1, sel-2, smp-1, smp-2, sqv-1,
sqv-7, src-1, sur-2, unc-73, vang-1, zmp-1
